utilization of carbon source: abnormal (acetate)
Saccharomyces cerevisiae S288C, Saccharomyces Genome Database phenotype annotations

Parent terms: is a utilization of carbon source: abnormal

Genes whose perturbation gives this phenotype (1):
- ACH1 (acetyl-CoA hydrolase): null, classical genetics, cells undergo a prolonged lag phase and then grow exponentially PMID:19298859
